Plasma cell, Stomach, Gastric Adenocarcinoma
Homo sapiens, CellMarker 2.0

Cell Ontology: CL:0000786
Papers: Single-cell dissection of intratumoral heterogeneity and lineage diversity in metastatic gastric adenocarcinoma. Nature medicine 2021 (PMID 33398161) | Single-Cell Atlas of Lineage States, Tumor Microenvironment, and Subtype-Specific Expression Programs in Gastric Cancer. Cancer discovery 2021 (PMID 34642171)
Tissue: Stomach
Condition: Gastric Adenocarcinoma

Marker genes (6):
- CD38 (CD38 molecule): experiment (PMID 33398161)
- IRF4 (interferon regulatory factor 4): experiment (PMID 34642171)
- PTPRC (protein tyrosine phosphatase receptor type C): experiment (PMID 33398161)
- SDC1 (syndecan 1): experiment (PMID 33398161)
- SLAMF7 (SLAM family member 7): experiment (PMID 34642171)
- XBP1 (X-box binding protein 1): experiment (PMID 33398161)
